Organism: Mus musculus
Source: Mouse Genome Informatics, Mammalian Phenotype annotations of single-gene genotypes

Genes whose perturbation gives this phenotype (1):
- Sgk3 (serum/glucocorticoid regulated kinase 3): Sgk3<fz>/Sgk3<fz>

Phenotype: early exit from anagen phase
anomaly in the growth phase of the hair cycle resulting a shortened anagen phase
Identifier: MP:0030925
Synonyms: decreased anagen phase duration; precocious exit from anagen; premature end of anagen; short anagen; shortened anagen phase
Parent terms: is a abnormal hair cycle anagen phase
